Gene set: RUTAECARPINE
Species: Homo sapiens
Database: Harmonizome dataset DGIdb Drug Targets 2026
Link: https://dgidb.org/results?searchType=drug&searchTerms=RUTAECARPINE
Set type: drug
Association: protein-drug associations by data aggregation and curation
Measurement: association by data aggregation

Genes (9):
- THPO (thrombopoietin)
- SMN2 (survival of motor neuron 2, centromeric)
- SMN1 (survival of motor neuron 1, telomeric)
- NPC1 (NPC intracellular cholesterol transporter 1)
- RAB9A (RAB9A, member RAS oncogene family)
- HIF1A (hypoxia inducible factor 1 subunit alpha)
- ATAD5 (ATPase family AAA domain containing 5)
- HSD17B10 (hydroxysteroid 17-beta dehydrogenase 10)
- CYP1A2 (cytochrome P450 family 1 subfamily A member 2)
